# aminopeptidase activity

Organism: Homo sapiens
Source: Gene Ontology annotations
Aspect: molecular function
Evidence codes: EXP inferred from experiment; IBA biological aspect of ancestor; IDA direct assay; IEA electronic annotation; IMP mutant phenotype; ISS sequence or structural similarity; NAS non-traceable author statement; TAS traceable author statement

Catalysis of the hydrolysis of a single N-terminal amino acid residue from a polypeptide chain.

Genes annotated directly (26):
- TPP2 (tripeptidyl peptidase 2): enables, EXP PMID:11062501; IMP PMID:25525876; IMP PMID:30533531; EXP PMID:9668046
- NAALADL1 (N-acetylated alpha-linked acidic dipeptidase like 1): enables, IDA PMID:25752612
- KDM8 (lysine demethylase 8 (putative)): enables, IDA PMID:28847961
- NPEPPS (aminopeptidase puromycin sensitive): enables, TAS PMID:10329370; EXP PMID:11062501; IMP PMID:23911349; EXP PMID:9668046; 1 more
- ERAP1 (endoplasmic reticulum aminopeptidase 1): enables, IDA PMID:10220586; IDA PMID:12748171; IEA
- CTSH (cathepsin H): enables, IDA (has input PDYN; has input KNG1; has input NTS) PMID:15127951; IEA
- XPNPEP1 (X-prolyl aminopeptidase 1): enables, IDA PMID:11106490; EXP PMID:18515364; EXP PMID:35165443; TAS PMID:9465902; 1 more
- LTA4H (leukotriene A4 hydrolase): enables, IDA PMID:15078870; IDA PMID:18804029; IDA PMID:9774412; IBA
- LNPEP (leucyl and cystinyl aminopeptidase): enables, EXP PMID:11062501; TAS PMID:15691326; EXP PMID:19498108; EXP PMID:19918052; 2 more
- XPNPEP2 (X-prolyl aminopeptidase 2): enables, EXP PMID:15361070; TAS PMID:9375790; IEA
- ENPEP (glutamyl aminopeptidase): enables, IDA PMID:10692253; IDA PMID:8244382; IEA
- METAP1 (methionyl aminopeptidase 1): enables, TAS PMID:16386852; IDA (part of protein maturation) PMID:17114291; IEA
- ANPEP (alanyl aminopeptidase, membrane): enables, TAS PMID:10734069; IEA
- JMJD7 (jumonji domain containing 7): enables, IDA PMID:28847961
- METAP1D (methionyl aminopeptidase type 1D, mitochondrial): enables, TAS PMID:14532271
- NPEPPSP1 (NPEPPS pseudogene 1): enables, IEA
- TRHDE (thyrotropin releasing hormone degrading enzyme): enables, TAS PMID:10491199; IEA
- PLBD1 (phospholipase B domain containing 1): enables, IDA PMID:40146846
- LVRN (laeverin): enables, IEA
- LAP3 (leucine aminopeptidase 3): enables, NAS PMID:1908238; IEA; ISS
- DNPEP (aspartyl aminopeptidase): enables, TAS PMID:9632644; IEA
- XPNPEP3 (X-prolyl aminopeptidase 3): enables, IMP PMID:20179356; EXP PMID:25609706; EXP PMID:28476889; IEA; 1 more
- RNPEP (arginyl aminopeptidase): enables, NAS PMID:12119107; IEA; ISS PMID:9405297
- BLMH (bleomycin hydrolase): enables, EXP PMID:11062501; TAS PMID:9546396; EXP PMID:9668046; IBA
- ERAP2 (endoplasmic reticulum aminopeptidase 2): enables, IDA PMID:12799365; IEA
- METAP2 (methionyl aminopeptidase 2): enables, IDA PMID:8858118; IBA

Shown not to apply (1):
- CNDP1 (carnosine dipeptidase 1): enables, IDA PMID:12473676

Complexes and other annotated entities (1):
- ERAP1-ERAP2 endoplasmic reticulum aminopeptidase complex: enables, IDA PMID:15908954

Further genes annotated to more specific terms (9):
- MMP14 (matrix metallopeptidase 14)
- MMP17 (matrix metallopeptidase 17)
- PEPD (peptidase D)
- ACTMAP (actin maturation protease)
- F11 (coagulation factor XI)
- AOPEP (aminopeptidase O (putative))
- RNPEPL1 (arginyl aminopeptidase like 1)
- MMP15 (matrix metallopeptidase 15)
- MMP16 (matrix metallopeptidase 16)

Identifier: GO:0004177
Parent terms: is a exopeptidase activity
Child terms with annotated genes: glutamyl aminopeptidase activity (1); initiator methionyl aminopeptidase activity (5); alanyl aminopeptidase activity (2); tripeptide aminopeptidase activity (1); cysteine-type aminopeptidase activity (2); metalloaminopeptidase activity (26); serine-type aminopeptidase activity (1)
